# response to lead ion

Organism: Mus musculus
Source: Gene Ontology annotations
Aspect: biological process
Evidence codes: IEA electronic annotation; ISO sequence orthology

Any process that results in a change in state or activity of a cell or an organism (in terms of movement, secretion, enzyme production, gene expression, etc.) as a result of a lead ion stimulus.

Genes annotated directly (3):
- Ppp2cb (protein phosphatase 2 (formerly 2A), catalytic subunit, beta isoform): involved in, ISO; IEA
- Ppp1ca (protein phosphatase 1 catalytic subunit alpha): involved in, ISO; IEA
- Ppp5c (protein phosphatase 5, catalytic subunit): involved in, ISO; IEA

Genes annotated directly: involved in, IEA (9):
- Dnmt3a (DNA methyltransferase 3A)
- Cat (catalase)
- Cpox (coproporphyrinogen oxidase)
- Cyp51 (cytochrome P450, family 51)
- Star (steroidogenic acute regulatory protein)
- Becn1 (beclin 1, autophagy related)
- Bace1 (beta-site APP cleaving enzyme 1)
- Alad (aminolevulinate, delta-, dehydratase)
- Pth (parathyroid hormone)

Genes annotated directly: involved in, ISO (9):
Ncam1, Serpina1a, Lct, Serpina1b, Serpina1e, Serpina1d, Mapt, Plscr1, Slc34a1

Further genes annotated to more specific terms (2):
Ucp2, Cldn1

Identifier: GO:0010288
Parent terms: is a response to metal ion
Child terms with annotated genes: cellular response to lead ion (3)
